microRNA set: Polr3g
Species: Mus musculus
Database: miEAA, miRTarBase mature

microRNAs (1):
mmu-miR-223-3p
